Organism: Rattus norvegicus
Source: miEAA, miRWalk GO mature

microRNAs (1):
rno-miR-499-5p

microRNA set: GO0035774 positive regulation of insulin secretion involved in cellular response to glucose stimulus
